Organism: Homo sapiens
Source: Rat Genome Database disease ontology annotations
Evidence codes: IAGP association of genotype and phenotype

Genes annotated directly (1):
- LCP2 (lymphocyte cytosolic protein 2): IAGP from ClinVar; IAGP from OMIM; IAGP from ClinVar PMID:25741868

Disease: immunodeficiency 81
A primary immunodeficiency disease that is characterized by highly variable phenotype that may include both immunodeficiency with recurrent infections, including bacterial and fungal infections, as well as autoimmune features, including autoimmune hemolytic anemia, pancytopenia, thrombocytopenia, and inflammatory bowel disease and that has material basis in homozygous or compound heterozygous mutation in the SLP76 gene on chromosome 5q33.
Identifier: DOID:0061052
Synonyms: IMD81
Parent terms: is a autosomal recessive disease; is a primary immunodeficiency disease
